# SIX2 (SIX homeobox 2)

Organism: Homo sapiens
Source: ChEA3 tissue library, lung
Content: genes co-expressed with the factor in samples of this tissue

Co-expressed genes (300):
KLHL29, RAD21, H2BW1, KDM1A, ESPN, DLL1, MTMR2, DMRT2, PARP1, DCAF12L2, PCDHB5, GAL, BCRP9, ATAD2, NBPF4, GRIK5, ILF3, CBLN2, GNAT3, B4GALNT4, WNK2, FGF6, ZNF512B, MAZ, RP11-83M16.4,
MSTN, THAP12, SLC6A10P, JAG2, TBX1, HDAC2, MAGEF1, PLEKHG5, KIF1A, HOOK1, ENAH, RASSF6, CADM4, FOXO6, TAF4, SPOCK3, ZBTB12, TNFRSF21, ATAD3A, CTXN1, MAGEA3, GID8, FBXO41, UBE2QL1, PKP2,
FECH, TAS2R42, EYA2, MAGEA6, KCNH3, TMEM201, DUX4L27, LSM14B, EPOP, PRPS2, UBL4B, KCNB2, TMEM198, ANKRD13B, LRATD2, CHERP, LIG1, PRR36, HEPACAM2, PODXL2, NPPC, NUP210, ZNF853, RNF39, IGSF9,
PPME1, NCKAP1, HOXA10, GNB1, ESPNP, DSCC1, RCC2, GLB1L2, SERTAD4, GLS2, ASCL2, EPCAM, PRB2, UPF1, NUP160, AC138969.4, RIMBP2, IGSF21, ARHGEF34P, TMEM74, TAS1R3, MARCKSL1, RAC3, PHYHIP, PABPC1,
KRT40, INSM1, DLK2, ARHGEF19, MCM2, ATXN7L3B, TFDP1, YBX1, TOPBP1, OPRPN, FMC1-LUC7L2, STRN4, NMU, CTAGE4, RIPK4, OVOL2, TP73, SMG7, NKAIN2, DNAJC6, SPTBN2, SMARCA4, COPG2, PPM1E, HPDL,
NTN1, TNK1, CSAG3, SCRIB, MYC, PLEKHG4, SQLE, NRXN3, UGT1A12P, TRPM5, ERI3, ZNF768, DOCK3, RP11-434C1.4, TNNT2, RP11-141C7.3, XPO5, SNAP91, KRT17, CSAG4, INA, PAK6, PHF8, BRPF3, KDF1,
KLHDC3, CDK5R1, MCM3, ARHGAP39, ADGRL1, ATP13A3, SOWAHA, OLIG2, COCH, TCF3, HOXD13, SBK1, SEPTIN3, SAMD1, PAQR4, SRRT, CAMK2N2, SCAMP5, KCNQ4, CELSR2, VSTM5, ATAD3B, MAGEC1, WRNIP1, ARHGAP33,
SYNCRIP, HNRNPA0, EIF3B, AC018641.7, HES6, ZNF488, KIF5C, NXPH4, CHD4, SERPINB5, AGAP1, VARS2, SKOR1, AIF1L, PANX2, PHLPP1, SPINDOC, SSRP1, MED25, TMEM179, BMX, IRAG2, TMEM132D, CTD-2105E13.6, NCAPD3,
ETNK2, AC012354.8, TUBB2B, ZDHHC23, NGFR, EPHB6, SNRNP200, CBX1, EMILIN3, SUN1, DEK, CALML6, ELAVL1, RECQL4, STMN1, HNRNPL, SULF2, CTAGE8, CCDC188, ZHX1, UBTF, DHX33, WEE1, SLC16A1, HMGN2,
GPR158, RP4-595K12.2, C6orf58, CCDC92B, DLL3, GRHL2, TENM4, NUP153, GRIP1, OVOL1, ACAP3, ADAM22, FBXL19, LRRC42, DUS1L, PABPC4, SOX15, CBLN1, PKP3, POU2AF2, MSH2, HNRNPUL2-BSCL2, CACNA1B, FOXN4, CBX2,
DMRT3, GMEB2, ZNF664, NFRKB, NRARP, EPHA7, PPP5C, TAS2R38, CERS6, NOL4, C8orf82, FOXI1, MAGEA2, RBM38, NOC2L, HCN3, KRT17P1, ST14, ACTL6B, TMEM121B, THNSL2, POLE, SERBP1, HNRNPA3, KLF16,
SMARCB1, TENT4A, CCHCR1, ZNF692, RP11-555K2.2, HOXC5, FBRSL1, SMPD4, REPIN1, LRRC45, MAGEA2B, DPH2, ATXN7L3, PTOV1, DHX9, EHMT2, PRB3, TTLL12, SELENOI, MN1, PTBP1, UCKL1, SLC7A1, TIMELESS, BAG6
